# congenital disorder of glycosylation type IIk

Organism: Xenopus tropicalis
Source: Alliance of Genome Resources disease annotations
Evidence codes: IEA electronic annotation

A congenital disorder of glycosylation type II that has material basis in an autosomal recessive mutation of the TMEM165 gene on chromosome 4q12.

Associated genes (1):
- tmem165 (transmembrane protein 165): implicated via orthology, IEA based on GDT1 (Sce), TMEM165 (Hsa)

Identifier: DOID:0070263
Synonyms: carbohydrate deficient glycoprotein syndrome type IIk; CDG2k; CDG IIk; CDGIIk; CDG syndrome type IIk; congenital disorder of glycosylation type 2K
Parent terms: is a congenital disorder of glycosylation type II; is a autosomal recessive disease
